Organism: Homo sapiens
Source: Enrichr library Virus-Host PPI P-HIPSTer 2020
Set type: human proteins that interact, or are predicted to interact, with a virus or viral protein
Resource: http://phipster.org/

Genes (16):
APP, C4BPA, CD46, CD55, CFHR4, CSMD1, CSMD3, ELAVL1, ESR1, SELE, SELP, SRC, STAT1, STAT3, SVEP1, YWHAQ

Set: Rhinovirus A81 1B
